Organism: Homo sapiens
Source: Harmonizome dataset GO Molecular Function Annotations 2023
Set type: molecular function
Association: gene-molecular function associations from curated gene annotations
Measurement: association by literature curation

Genes (26):
ATXN1, DAZAP1, DIS3L2, FMR1, HNRNPC, HNRNPH1, HNRNPU, IFIT5, KHDRBS1, MCRS1, PABPC1, PABPC1L, PABPC1L2A, PABPC3, PABPC4, PABPC4L, PABPC5, PATL1, PNPT1, PTBP1, RBM11, RBMS1, RBMS2, RBMS3, SSB,
U2AF2

Set: poly-pyrimidine tract binding
Interacting selectively and non-covalently with any stretch of pyrimidines (cytosine or uracil) in an RNA molecule. (Gene Ontology, GO_0008187)
Link: http://amigo.geneontology.org/amigo/term/GO:0008187
